Relations of Homo sapiens YES1 in MSigDB transcription factor motif sets, through Pathway Commons

YES1 has its expression controlled by FOXJ1; HNF1A; HOXA5; VSX1.